cochlear
Homo sapiens, Harmonizome dataset GeneRIF Biological Term Annotations

Set type: biological term
Association: gene-biological term associations from literature-supported statements describing functions of genes
Measurement: association by literature curation

Genes (28):
- ATOH1 (atonal bHLH transcription factor 1)
- ATP8B1 (ATPase phospholipid transporting 8B1)
- CACNA1D (calcium voltage-gated channel subunit alpha1 D)
- CRYM (crystallin mu)
- FGF2 (fibroblast growth factor 2)
- FMR1 (fragile X messenger ribonucleoprotein 1)
- GAP43 (growth associated protein 43)
- GIPC3 (GIPC PDZ domain containing family member 3)
- GJB2 (gap junction protein beta 2)
- GJB6 (gap junction protein beta 6)
- HCN1 (hyperpolarization activated cyclic nucleotide gated potassium channel 1)
- HGF (hepatocyte growth factor)
- MCL1 (MCL1 apoptosis regulator, BCL2 family member)
- NEFL (neurofilament light chain)
- NR4A2 (nuclear receptor subfamily 4 group A member 2)
- NTF3 (neurotrophin 3)
- OTOF (otoferlin)
- PAX2 (paired box 2)
- PCDH15 (protocadherin related 15)
- PGR (progesterone receptor)
- RIMS2 (regulating synaptic membrane exocytosis 2)
- SKP1 (S-phase kinase associated protein 1)
- SLC26A4 (solute carrier family 26 member 4)
- SLC26A5 (solute carrier family 26 member 5)
- SOD2 (superoxide dismutase 2)
- SOX10 (SRY-box transcription factor 10)
- TECTA (tectorin alpha)
- TMPRSS3 (transmembrane serine protease 3)
